microRNA set: HNRNPA3
Species: Homo sapiens
Database: miEAA, NPInter mature

microRNAs (128):
- hsa-miR-101-3p
- hsa-miR-1183
- hsa-miR-1224-3p
- hsa-miR-1229-3p
- hsa-miR-1256
- hsa-miR-127-3p
- hsa-miR-1283
- hsa-miR-129-1-3p
- hsa-miR-129-2-3p
- hsa-miR-1290
- hsa-miR-1299
- hsa-miR-137-3p
- hsa-miR-146a-3p
- hsa-miR-148b-3p
- hsa-miR-151a-3p
- hsa-miR-17-3p
- hsa-miR-182-3p
- hsa-miR-1827
- hsa-miR-186-3p
- hsa-miR-187-3p
- hsa-miR-188-3p
- hsa-miR-18a-3p
- hsa-miR-191-3p
- hsa-miR-1913
- hsa-miR-199a-3p
- hsa-miR-199b-3p
- hsa-miR-200b-3p
- hsa-miR-200c-3p
- hsa-miR-20a-3p
- hsa-miR-20b-3p
- hsa-miR-21-3p
- hsa-miR-218-1-3p
- hsa-miR-218-2-3p
- hsa-miR-219a-1-3p
- hsa-miR-224-3p
- hsa-miR-2276-3p
- hsa-miR-26a-1-3p
- hsa-miR-26a-2-3p
- hsa-miR-29b-2-5p
- hsa-miR-30a-3p
- hsa-miR-30b-3p
- hsa-miR-30c-1-3p
- hsa-miR-30d-3p
- hsa-miR-30e-3p
- hsa-miR-3121-3p
- hsa-miR-3126-3p
- hsa-miR-3129-5p
- hsa-miR-3150a-3p
- hsa-miR-3154
- hsa-miR-3164
- hsa-miR-3174
- hsa-miR-3175
- hsa-miR-3180-3p
- hsa-miR-3202
- hsa-miR-324-3p
- hsa-miR-33a-3p
- hsa-miR-346
- hsa-miR-34b-3p
- hsa-miR-362-5p
- hsa-miR-369-3p
- hsa-miR-374a-3p
- hsa-miR-374b-3p
- hsa-miR-376c-3p
- hsa-miR-378a-3p
- hsa-miR-378c
- hsa-miR-380-3p
- hsa-miR-382-3p
- hsa-miR-382-5p
- hsa-miR-384
- hsa-miR-409-5p
- hsa-miR-410-3p
- hsa-miR-422a
- hsa-miR-4251
- hsa-miR-4255
- hsa-miR-4260
- hsa-miR-4261
- hsa-miR-4272
- hsa-miR-429
- hsa-miR-4301
- hsa-miR-4305
- hsa-miR-4307
- hsa-miR-4312
- hsa-miR-4330
- hsa-miR-448
- hsa-miR-486-3p
- hsa-miR-494-3p
- hsa-miR-495-3p
- hsa-miR-500b-5p
- hsa-miR-505-3p
- hsa-miR-509-3-5p
- hsa-miR-509-3p
- hsa-miR-512-3p
- hsa-miR-522-3p
- hsa-miR-541-3p
- hsa-miR-545-3p
- hsa-miR-548a-5p
- hsa-miR-548b-3p
- hsa-miR-548c-3p
- hsa-miR-548d-3p
- hsa-miR-548h-5p
- hsa-miR-548i
- hsa-miR-548j-5p
- hsa-miR-548p
- hsa-miR-548w
- hsa-miR-556-3p
- hsa-miR-559
- hsa-miR-561-3p
- hsa-miR-5688
- hsa-miR-576-3p
- hsa-miR-580-3p
- hsa-miR-589-3p
- hsa-miR-590-3p
- hsa-miR-603
- hsa-miR-606
- hsa-miR-617
- hsa-miR-628-3p
- hsa-miR-641
- hsa-miR-643
- hsa-miR-653-5p
- hsa-miR-670-3p
- hsa-miR-7-1-3p
- hsa-miR-7-2-3p
- hsa-miR-875-3p
- hsa-miR-887-3p
- hsa-miR-921
- hsa-miR-93-3p
- hsa-miR-938
- hsa-miR-942-5p
